cell cycle progression in M phase: delayed
Saccharomyces cerevisiae S288C, Saccharomyces Genome Database phenotype annotations

Progression of cells through the M phase of the mitotic cell cycle, the phase in which mitosis occurs.

Genes whose perturbation gives this phenotype (16):
- NDC1 (Ndc1p): conditional, classical genetics, permissive temperature (23°C), 71% of cells are large-budded compared to 38% in wild type PMID:24515347
- CDC12 (septin CDC12): conditional, classical genetics, elevated temperature (33°C), 60 % arrest with a short mitotic spindle PMID:9813092
- BUD6 (formin-mediated actin nucleation enhancer): null, homozygous diploid, increased percentage of cells with mitotic spindles (30-40% vs 15-20% in wt); generally twice as man PMID:9247651
- SPO12 (Spo12p): null, classical genetics, mitotic delay reflected by a 30% increase in cells in the G2 peak, and corresonding decrease in cell PMID:1333584
- YIH1 (Yih1p): null, classical genetics, yih1Δ cells remain longer in G2/M phases PMID:26176233
- SLN1 (histidine kinase): conditional, classical genetics, elevated temperature (37°C) | metaphase-block release, constitutive activation of Hog1p in metaphase-synchronized cells results in both delayed nuclear div PMID:32265285
- KAR9 (Kar9p): null, classical genetics, increased percentage of large budded cells (40%) compared to in wt (20%) cultures PMID:10085294
- SPC72 (gamma-tubulin complex subunit SPC72): overexpression, classical genetics, increased percentage of large budded cells with a single nucleus in the mother cell body close to th PMID:9670012
- SPC110 (Spc110p): reduction of function, classical genetics, alpha factor block release, delay in late anaphase and telophase; delayed mitotic exit PMID:36259662
- NDC80 (kinetochore-associated Ndc80 complex subunit NDC80): unspecified, classical genetics, subtle increase in the quantity of cells with 2C DNA content, delayed proteolysis of Pds1p, and a sl PMID:22851650
- IRC15 (Irc15p): null, classical genetics, large budded cells; preanaphase mitotic delay PMID:19285398
- BBP1 (Bbp1p): conditional, classical genetics, elevated temperature (37°C) | nocodazole block release, nuclear division and appearance of unbudded cells is delayed PMID:14767068
- MCD1 (kleisin alpha): conditional, classical genetics, elevated temperature (37°C), increased proportion of cells with a 2C DNA content, and a 3-fold increase in the frequency of large PMID:9335334
- CLB2 (B-type cyclin CLB2): null, classical genetics, higher proportion of cells with fully replicated DNA PMID:1849457; null, classical genetics, higher proportion of cells with fully replicated DNA PMID:1387566
- CSM4 (Csm4p): misexpression, classical genetics, ectopic expression results in a delayed mitotic program PMID:32967926
- ATG11 (autophagy protein ATG11): null, classical genetics, elevated temperature (37°C) | alpha factor block release, significant delays in both metaphase and telophase entry after cells were released from G1 arrest at PMID:40173187
